glycerophospholipid biosynthetic process
Macaca mulatta, Gene Ontology annotations

The chemical reactions and pathways resulting in the formation of glycerophospholipids, any derivative of glycerophosphate that contains at least one O-acyl, O-alkyl, or O-alkenyl group attached to the glycerol residue.

Identifier: GO:0046474
Synonyms: glycerophospholipid anabolism; glycerophospholipid biosynthesis; glycerophospholipid formation; glycerophospholipid synthesis; phosphoglyceride biosynthesis; phosphoglyceride biosynthetic process
Parent terms: is a glycerophospholipid metabolic process; is a phospholipid biosynthetic process; is a glycerolipid biosynthetic process
Child terms with annotated genes: GPI anchor biosynthetic process (26); phosphatidylethanolamine biosynthetic process (7); phosphatidic acid biosynthetic process (21); phosphatidylglycerol biosynthetic process (4); phosphatidylcholine biosynthetic process (17); phosphatidylserine biosynthetic process (2); phosphatidylinositol biosynthetic process (24); platelet activating factor biosynthetic process (4); CDP-diacylglycerol biosynthetic process (4); phosphatidylinositol phosphate biosynthetic process (45)
Aspect: biological process
Evidence codes: IBA biological aspect of ancestor; IEA electronic annotation

Genes annotated directly (1):
- HDHD5 (haloacid dehalogenase like hydrolase domain containing 5): involved in, IBA

Genes annotated directly: involved in, IEA (6):
CLN3, CRLS1, DGKE, FAR1, MCM8, SELENOI

Further genes annotated to more specific terms (140):
- DGKG (diacylglycerol kinase gamma)
- HOGA1 (4-hydroxy-2-oxoglutarate aldolase 1)
- VAC14 (VAC14 component of PIKFYVE complex)
- DPM1 (dolichyl-phosphate mannosyltransferase subunit 1, catalytic)
- INPP5D (inositol polyphosphate-5-phosphatase D)
- PIP4K2B (phosphatidylinositol-5-phosphate 4-kinase type 2 beta)
- PI4KA (phosphatidylinositol 4-kinase alpha)
- PTDSS1 (phosphatidylserine synthase 1)
- HYCC2 (hyccin PI4KA lipid kinase complex subunit 2)
- CEPT1 (choline/ethanolamine phosphotransferase 1)
- PIGF (phosphatidylinositol glycan anchor biosynthesis class F)
- ABHD5 (abhydrolase domain containing 5, lysophosphatidic acid acyltransferase)
- SYNJ1 (synaptojanin 1)
- SLC44A3 (solute carrier family 44 member 3)
- PIGB (phosphatidylinositol glycan anchor biosynthesis class B)
- DGKH (diacylglycerol kinase eta)
- PTDSS2 (phosphatidylserine synthase 2)
- PIP5K1A (phosphatidylinositol-4-phosphate 5-kinase type 1 alpha)
- HYCC1 (hyccin PI4KA lipid kinase complex subunit 1)
- CDS2 (CDP-diacylglycerol synthase 2)
- TMEM41A (transmembrane protein 41A)
- PGAP2 (post-GPI attachment to proteins 2)
- APOA1 (apolipoprotein A1)
- INPP5F (inositol polyphosphate-5-phosphatase F)
- PIP4K2C (phosphatidylinositol-5-phosphate 4-kinase type 2 gamma)
- PIP5K1B (phosphatidylinositol-4-phosphate 5-kinase type 1 beta)
- PIGW (phosphatidylinositol glycan anchor biosynthesis class W)
- TTC7B (tetratricopeptide repeat domain 7B)
- PIGZ (phosphatidylinositol glycan anchor biosynthesis class Z)
- IP6K3 (inositol hexakisphosphate kinase 3)
- PIGU (phosphatidylinositol glycan anchor biosynthesis class U)
- MTMR3 (myotubularin related protein 3)
- PIK3R4 (phosphoinositide-3-kinase regulatory subunit 4)
- PIGG (phosphatidylinositol glycan anchor biosynthesis class G)
- PNPLA3 (patatin like phospholipase domain containing 3)
- PITPNM1 (phosphatidylinositol transfer protein membrane associated 1)
- FIG4 (FIG4 phosphoinositide 5-phosphatase)
- A0A5F7ZPL9
- ITPKA (inositol-trisphosphate 3-kinase A)
- ETNK2 (ethanolamine kinase 2)
- INPPL1 (inositol polyphosphate phosphatase like 1)
- TMEM150A (transmembrane protein 150A)
- PIK3C2B (phosphatidylinositol-4-phosphate 3-kinase catalytic subunit type 2 beta)
- SLC44A4 (solute carrier family 44 member 4)
- PI4K2A (phosphatidylinositol 4-kinase type 2 alpha)
- PIGN (phosphatidylinositol glycan anchor biosynthesis class N)
- PCYT1B (phosphate cytidylyltransferase 1B, choline)
- MTMR1 (myotubularin related protein 1)
- SMG1 (SMG1 nonsense mediated mRNA decay associated PI3K related kinase)
- EFR3B (EFR3 homolog B)
- PIK3CA (phosphatidylinositol-4,5-bisphosphate 3-kinase catalytic subunit alpha)
- PIK3C3 (phosphatidylinositol 3-kinase catalytic subunit type 3)
- PGAP3 (post-GPI attachment to proteins phospholipase 3)
- PIGP (phosphatidylinositol glycan anchor biosynthesis class P)
- INPP4B (inositol polyphosphate-4-phosphatase type II B)
- PIGM (phosphatidylinositol glycan anchor biosynthesis class M)
- PIGC (phosphatidylinositol glycan anchor biosynthesis class C)
- ATG14 (autophagy related 14)
- MPPE1 (metallophosphoesterase 1)
- ABHD8 (abhydrolase domain containing 8)
- DGKQ (diacylglycerol kinase theta)
- MTMR7 (myotubularin related protein 7)
- LCAT (lecithin-cholesterol acyltransferase)
- DGKZ (diacylglycerol kinase zeta)
- PIK3C2A (phosphatidylinositol-4-phosphate 3-kinase catalytic subunit type 2 alpha)
- SLC44A1 (solute carrier family 44 member 1)
- GPAM (glycerol-3-phosphate acyltransferase, mitochondrial)
- PCYT2 (phosphate cytidylyltransferase 2, ethanolamine)
- DGKD (diacylglycerol kinase delta)
- ITPKB (inositol-trisphosphate 3-kinase B)
- INPP4A (inositol polyphosphate-4-phosphatase type I A)
- PIP5KL1 (phosphatidylinositol-4-phosphate 5-kinase like 1)
- LPCAT2 (lysophosphatidylcholine acyltransferase 2)
- ITPKC (inositol-trisphosphate 3-kinase C)
- SYNJ2 (synaptojanin 2)
- PIGH (phosphatidylinositol glycan anchor biosynthesis class H)
- PLA2G4A (phospholipase A2 group IVA)
- PIGA (phosphatidylinositol glycan anchor biosynthesis class A)
- CDIPT (CDP-diacylglycerol--inositol 3-phosphatidyltransferase)
- PITPNM2 (phosphatidylinositol transfer protein membrane associated 2)
- PEMT (phosphatidylethanolamine N-methyltransferase)
- DGKK (diacylglycerol kinase kappa)
- BECN1 (beclin 1)
- DGKI (diacylglycerol kinase iota)
- UVRAG (UV radiation resistance associated)
- CWH43 (cell wall biogenesis 43 C-terminal homolog)
- SLC44A2 (solute carrier family 44 member 2)
- PIGK (phosphatidylinositol glycan anchor biosynthesis class K)
- DGKB (diacylglycerol kinase beta)
- ARV1 (ARV1 homolog, fatty acid homeostasis modulator)
- PCYT1A (phosphate cytidylyltransferase 1A, choline)
- TTC7A (tetratricopeptide repeat domain 7A)
- PIK3CG (phosphatidylinositol-4,5-bisphosphate 3-kinase catalytic subunit gamma)
- IP6K2 (inositol hexakisphosphate kinase 2)
- APOA2 (apolipoprotein A2)
- PLCG2 (phospholipase C gamma 2)
- LIPH (lipase H)
- AGPAT1 (1-acylglycerol-3-phosphate O-acyltransferase 1)
- ABHD4 (abhydrolase domain containing 4, N-acyl phospholipase B)
- A0A5F8A3Q1
- IMPA2 (inositol monophosphatase 2)
- DGKA (diacylglycerol kinase alpha)
- PGS1 (phosphatidylglycerophosphate synthase 1)
- PI4KB (phosphatidylinositol 4-kinase beta)
- SACM1L (SAC1 like phosphatidylinositide phosphatase)
- LIPI (lipase I)
- IMPA1 (inositol monophosphatase 1)
- PGAP4 (post-GPI attachment to proteins GalNAc transferase 4)
- PLD2 (phospholipase D2)
- SLC44A5 (solute carrier family 44 member 5)
- PISD (phosphatidylserine decarboxylase)
- PIK3CB (phosphatidylinositol-4,5-bisphosphate 3-kinase catalytic subunit beta)
- PIGX (phosphatidylinositol glycan anchor biosynthesis class X)
- PIGO (phosphatidylinositol glycan anchor biosynthesis class O)
- IP6K1 (inositol hexakisphosphate kinase 1)
- PIK3C2G (phosphatidylinositol-4-phosphate 3-kinase catalytic subunit type 2 gamma)
- PIGQ (phosphatidylinositol glycan anchor biosynthesis class Q)
- PIGS (phosphatidylinositol glycan anchor biosynthesis class S)
- MTM1 (myotubularin 1)
- CHKA (choline kinase alpha)
- MBOAT7 (membrane bound O-acyltransferase domain containing 7)
- PIGL (phosphatidylinositol glycan anchor biosynthesis class L)
- CDS1 (CDP-diacylglycerol synthase 1)
- PIP4K2A (phosphatidylinositol-5-phosphate 4-kinase type 2 alpha)
- CHKB (choline kinase beta)
- PTPMT1 (protein tyrosine phosphatase mitochondrial 1)
- AGPAT2 (1-acylglycerol-3-phosphate O-acyltransferase 2)
- CHPT1 (choline phosphotransferase 1)
- PIP5K1C (phosphatidylinositol-4-phosphate 5-kinase type 1 gamma)
- LPCAT3 (lysophosphatidylcholine acyltransferase 3)
- PI4K2B (phosphatidylinositol 4-kinase type 2 beta)
- MTMR2 (myotubularin related protein 2)
- GPAT4 (glycerol-3-phosphate acyltransferase 4)
- PIK3CD (phosphatidylinositol-4,5-bisphosphate 3-kinase catalytic subunit delta)
- TAMM41 (TAM41 mitochondrial translocator assembly and maintenance homolog)
- PIGV (phosphatidylinositol glycan anchor biosynthesis class V)
- ETNK1 (ethanolamine kinase 1)
- PLD1 (phospholipase D1)
- MTMR4 (myotubularin related protein 4)
- LOC718510
